Organism: Mus musculus
Source: miEAA, GO Annotations indirect mature

microRNAs (2):
- mmu-miR-33-5p
- mmu-miR-669g

microRNA set: tRNA-specific ribonuclease activity (GO:0004549)
